# transcription coregulator activity

Organism: Homo sapiens
Source: Gene Ontology annotations
Aspect: molecular function
Further genes annotated only to more specific terms: 411
Evidence codes: IBA biological aspect of ancestor; IDA direct assay; IEA electronic annotation; IMP mutant phenotype; IPI physical interaction; ISS sequence or structural similarity; NAS non-traceable author statement; TAS traceable author statement

A transcription regulator activity that modulates the transcription of specific gene sets via binding to a DNA-binding transcription factor at a specific genomic locus, either on its own or as part of a complex. Coregulators often act by altering chromatin structure and modifications. For example, one class of transcription coregulators modifies chromatin structure through covalent modification of histones. A second class remodels the conformation of chromatin in an ATP-dependent fashion. A third class modulates interactions of DNA-bound DNA-binding transcription factors with other transcription coregulators.

Genes annotated directly (49):
- ZNF764 (zinc finger protein 764): enables, IDA (part of cellular response to glucocorticoid stimulus; occurs in nucleus; has input NR3C1; directly positively regulates DNA-binding transcription activator activity, RNA polymerase II-specific) PMID:28139699
- ZBTB46 (zinc finger and BTB domain containing 46): enables, ISS; IEA
- LDB2 (LIM domain binding 2): enables, TAS PMID:9880598; IBA
- MED24 (mediator complex subunit 24): enables, IDA PMID:10198638; IBA
- BRD4 (bromodomain containing 4): enables, IMP PMID:24360279
- CALCOCO1 (calcium binding and coiled-coil domain 1): enables, IDA PMID:16344550
- MED17 (mediator complex subunit 17): enables, IDA PMID:10198638; IEA; IBA
- WWTR1 (WW domain containing transcription regulator 1): enables, IDA (occurs in nucleus) PMID:19010321
- BTG1 (BTG anti-proliferation factor 1): enables, NAS PMID:11420681
- RXRA (retinoid X receptor alpha): enables, TAS
- DDX1 (DEAD-box helicase 1): enables, IDA PMID:19058135
- MED12 (mediator complex subunit 12): enables, IDA PMID:10198638; IEA
- TP53BP1 (tumor protein p53 binding protein 1): enables, IMP PMID:17805299
- LMO4 (LIM domain only 4): enables, IBA; IEA
- CNOT2 (CCR4-NOT transcription complex subunit 2): enables, TAS PMID:10637334
- NCOA2 (nuclear receptor coactivator 2): enables, TAS; IEA
- THRAP3 (thyroid hormone receptor associated protein 3): enables, IDA PMID:10198638; IBA
- SND1 (staphylococcal nuclease and tudor domain containing 1): enables, TAS PMID:7651391
- BCL11A (BCL11 transcription factor A): enables, IDA (has input HBG2; occurs in erythrocyte; has input HBG1; occurs in erythrocyte; has input HBZ) PMID:29606353
- PTPN14 (protein tyrosine phosphatase non-receptor type 14): enables, IMP PMID:22525271
- PRDM16 (PR/SET domain 16): enables, ISS (part of tolerance induction in gut-associated lymphoid tissue; part of regulatory T cell differentiation; occurs in group 3 innate lymphoid cell; occurs in chromatin); IBA
- KDM3A (lysine demethylase 3A): enables, IBA; IEA
- ATF7IP (activating transcription factor 7 interacting protein): enables, IDA PMID:12665582; IBA
- MED30 (mediator complex subunit 30): enables, IDA PMID:10198638; IBA
- MED14 (mediator complex subunit 14): enables, IDA PMID:10198638; IEA; IBA
- BMAL1 (basic helix-loop-helix ARNT like 1): enables, ISS (part of circadian regulation of gene expression; part of energy homeostasis; occurs in white adipocyte; occurs in nucleus; has input CEBPA)
- YAP1 (Yes1 associated transcriptional regulator): enables, IDA (part of positive regulation of cell growth; part of hippo signaling; has input TEAD4) PMID:17974916; IDA (part of hippo signaling; occurs in nucleus; directly positively regulates DNA-binding transcription factor activity) PMID:18158288; IDA PMID:18158288
- PPARGC1A (PPARG coactivator 1 alpha): enables, TAS PMID:14636573; IEA; ISS (occurs in brown adipose tissue)
- FOXP3 (forkhead box P3): enables, ISS; IEA
- NFE4 (nuclear factor, erythroid 4): enables, IDA PMID:11003662; IMP PMID:15273251; IMP PMID:16263792
- MED13 (mediator complex subunit 13): enables, IDA PMID:10198638; IEA
- MUC1 (mucin 1, cell surface associated): enables, IDA (has input TP53) PMID:15710329
- ZBTB16 (zinc finger and BTB domain containing 16): enables, ISS (part of tolerance induction in gut-associated lymphoid tissue; part of regulatory T cell differentiation; occurs in group 3 innate lymphoid cell; occurs in chromatin)
- POU2AF1 (POU class 2 homeobox associating factor 1): enables, TAS PMID:7859290
- TRIP13 (thyroid hormone receptor interactor 13): enables, TAS PMID:7776974
- KAT2B (lysine acetyltransferase 2B): enables, IPI with EP300 PMID:8684459; IPI with CREBBP PMID:8684459
- NRG1 (neuregulin 1): enables, IDA PMID:15073182
- DHX9 (DExH-box helicase 9): enables, IMP PMID:11416126
- MED1 (mediator complex subunit 1): enables, IDA PMID:10198638; IEA; IBA
- RALY (RALY heterogeneous nuclear ribonucleoprotein): enables, ISS; IEA
- MED4 (mediator complex subunit 4): enables, IDA PMID:10882111; IEA; IBA
- ZBED1 (zinc finger BED-type containing 1): enables, IDA PMID:25210186
- TRRAP (transformation/transcription domain associated protein): enables, IDA PMID:11418595
- NSD1 (nuclear receptor binding SET domain protein 1): enables, IDA PMID:11509567; IEA
- PIR (pirin): enables, IMP PMID:23716661; TAS PMID:9079676; IBA
- NCOA1 (nuclear receptor coactivator 1): enables, TAS
- LPXN (leupaxin): enables, IDA PMID:18451096; IDA PMID:18497331; IBA; IEA
- MED26 (mediator complex subunit 26): enables, IDA PMID:15989967; IBA
- BTAF1 (B-TFIID TATA-box binding protein associated factor 1): enables, IDA PMID:9488487

Genes annotated directly: enables, IEA (28):
AEBP2, AIP, ARID3A, BCL3, CREBBP, EP300, HCFC2, MED10, MED11, MED12L, MED13L, MED15, MED19, MED20, MED22, MED31, MED6, MED7, MED9, MTA2, NCOA3, NFKB1, NFKBIZ, NRIP1, PPARGC1B,
PPRC1, TDG, TRIM28

Genes annotated directly: enables, IBA (59):
AFF1 AFF2 AFF3 AFF4 AKIRIN1 AKIRIN2 ATF7IP2 BAZ2A BAZ2B BCLAF1 BCLAF3 CAMTA1 CAMTA2 DAXX DPF1 DPF2 EWSR1 FUS GMNC GMNN GON4L GPS2 GTF2A1 GTF2A1L HMGA1
HMGA2 HR JMJD1C KAT6A KAT6B KAT7 KDM3B LDB1 LEO1 MAMSTR MCIDAS MED21 MED29 MTDH NPAT PBXIP1 PHF10 RAD54L2 RAI1 RYBP SMARCD1 SMARCD2 SMARCD3 TAF15 TCERG1
TCERG1L TRIM33 TRIM66 YAF2 ZNF410 ZNF653 ZXDA ZXDB ZXDC

Genes annotated directly: enables, IEA; IBA (7):
MED18, NAB1, SUPT20HL2, NAB2, SUPT20H, SUPT20HL1, MED8

Complexes and other annotated entities (1):
- bZIP transcription factor complex, JUN-JUN: enables, IDA PMID:17283046

Identifier: GO:0003712
Synonyms: transcription cofactor activity; transcription coreceptor activity; transcriptional co-regulator
Parent terms: is a transcription regulator activity
Child terms with annotated genes: transcription coactivator activity (302); transcription corepressor activity (218)
